microRNA set: NONHSAG038320
Species: Homo sapiens
Database: miEAA, NPInter precursor

microRNAs (1):
- hsa-mir-421
